# GO0032792 negative regulation of creb transcription factor activity

Organism: Homo sapiens
Source: miEAA, miRWalk GO mature

microRNAs (7):
hsa-miR-31-5p, hsa-miR-28-5p, hsa-miR-32-5p, hsa-miR-335-5p, hsa-let-7a-5p, hsa-miR-96-5p, hsa-mir-31
